microRNA set: MFGE8
Species: Homo sapiens
Database: miEAA, NPInter mature

microRNAs (15):
- hsa-miR-1275
- hsa-miR-214-3p
- hsa-miR-22-3p
- hsa-miR-3185
- hsa-miR-3190-5p
- hsa-miR-326
- hsa-miR-330-3p
- hsa-miR-361-3p
- hsa-miR-365a-3p
- hsa-miR-365b-3p
- hsa-miR-491-3p
- hsa-miR-515-3p
- hsa-miR-532-3p
- hsa-miR-577
- hsa-miR-874-3p
